R-226161
Homo sapiens, Probes & Drugs

Targets (10):
- SLC6A3 (solute carrier family 6 member 3): biochemical pActivity 6.23
- ADRA2A (adrenoceptor alpha 2A): biochemical pActivity 8.47; cellular pActivity 8.47
- SLC6A4 (solute carrier family 6 member 4): biochemical pActivity 8.92; cellular pActivity 8.77
- HRH1 (histamine receptor H1): biochemical pActivity 7.13
- TACR1 (tachykinin receptor 1): biochemical pActivity 6.51
- ADRA2C (adrenoceptor alpha 2C): biochemical pActivity 9.15; cellular pActivity 9.15
- SLC6A2 (solute carrier family 6 member 2): biochemical pActivity 7.16
- DRD3 (dopamine receptor D3): biochemical pActivity 6.43
- ADRA1A (adrenoceptor alpha 1A): biochemical pActivity 6.9
- ADRA2B (adrenoceptor alpha 2B): cellular pActivity 8.08
